oculopharyngodistal myopathy 1
Homo sapiens, GenCC gene-disease validity submissions

Identifier: MONDO:0020793

Genes (1):
- LRP12 (LDL receptor related protein 12): strong (autosomal dominant, Ambry Genetics); moderate (autosomal dominant, ClinGen) PMID:31332380 PMID:32493488
